Gene list: HCC827
Species: Homo sapiens
Database: Harmonizome dataset CCLE Cell Line Gene CNV Profiles
Set type: cell line
Association: gene-cell line associations by copy number variation of gene across cell lines
Measurement: copy number variation by microarray

High copy number (667):
LINC03147, LINC02389, BAALC-AS2, GNS, TBC1D30, BTG3, CHODL, XPOT, UBE2W, ZNF385A, LINC01549, ADTRP, MIR548C, LY96, GPR84, C21orf91, CXADR, CRISPLD1, ATP6V1C1, TMEM170B, PI15, ELOC, C21orf91-OT1, GTSF1, TMEM70,
RASSF3, OR6C4, AVPR1A, TBK1, KLF10, MIR548Z, COPZ1, ITGA5, PPP1R2, BAALC, GDAP1, MIR5681B, MIR5681A, VOPP1, LANCL2, MIRLET7C, MIR99A, TRIM55, DNAJC5B, MIR3147, GUSBP10, ZNF716, C8orf44, PTTG3P, VCPIP1,
SNORD87, SNHG6, MCMDC2, TCF24, COPS5, SGK3, C8orf44-SGK3, PPP1R42, CSPP1, MYBL1, TMPRSS15, MIR125B2, LOC100130849, PIP4K2C, DTX3, KIF5A, ARHGEF25, SLC26A10P, B4GALNT1, ZNF479, VSTM2A, VSTM2A-OT1, STAU2, RDH10, RPL7,
STAU2-AS1, DKFZp434L192, LOC650226, EGFR-AS1, AZIN1, MIR548A3, ODF1, RRM2B, UBR5, LINC01446, ARFGEF1, PRDM14, OS9, TSPAN31, AGAP2-AS1, AGAP2, SEC61G, USP15, MIR2052, FLJ39080, EGFR, HPYR1, SLCO5A1, JPH1, COL4A5,
NCOA2, CHCHD2, NUPR2, PHKG1, SUMF2, HPVC1, SNX16, SLC10A5, IMPA1, CHMP4C, ZFAND1, MARCHF9, CDK4, MIR99AHG, KCNQ3, SULF1, DNAAF11, CPA6, PAG1, FABP5, CCT6A, SNORA15, PSPH, NIPSNAP2, MRPS17,
PMP2, FABP12, FABP9, FABP4, MRPS28, SEPTIN14, ZNF713, KHDRBS3, LINC00320, HMGA2, RPSAP52, MIR5708, ZBTB10, TPD52, LOC100130301, ZFAT-AS1, ST3GAL1, CBY3, ZNF704, THSD7B, FKBP9P1, EFR3A, MIR30B, MIR30D, OC90,
HHLA1, TPTE, LOC286094, NTAQ1, FBXO32, PDE7A, ZFAT, MIR604, ASAP1-IT1, ASAP1-IT2, MIR5194, MIR5680, MIR938, ASAP1, CYRIB, PRKG1, HNF4G, CA8, RAB2A, ADCY8, HSPB9, KAT2A, RAB5C, NKIRAS2, DHX58,
CNP, DNAJC7, LOC100130298, SDCBP, LINC00967, CRH, RANGRF, SLC25A35, LINC00324, AURKB, ZNF385C, PFAS, CTC1, CHD7, GSDMC, CNTROB, TRAPPC1, SPDYE4, CCDC42, ALOX12B, MIR4314, ALOX15B, GUCY2D, HES7, VAMP2,
PER1, NSMAF, NCALD, ALOXE3, TMEM107, MIR4521, BORCS6, ARHGEF15, RNF222, RPL26, LOC100128288, KRABD2, ODAD4, KCNAB3, CHD3, LOC284023, SCARNA21, OR1G1, TMEM88, CYB5D1, NAA38, KDM6B, MFSD6L, LOC339166, DERL2,
C1QBP, TOX, ANKRD20A11P, SNORA67, SNORA48, EIF4A1, SNORD10, SENP3-EIF4A1, CD68, MPDU1, SOX15, SENP3, TNFSF13, SFMBT1, MYH10, ATP1B2, OR1A2, OR1D5, LIPI, WSCD1, MIR4470, PIK3R6, MIR1253, NDEL1, ACLY,
WRAP53, RPL29P2, LOC728392, MIS12, RPAIN, NUP88, SAT2, TNFSF12-TNFSF13, TNFSF12, FXR2, NLGN2, SPEM1, SPEM2, SHBG, OR1D2, POLR2A, SLC35G6, CHRNB1, ZBTB4, TMEM102, FGF11, OR1A1, OR1E2, SVIL, OR3A1,
OR3A2, SPATA22, ASPA, OR3A3, OR1E1, OR3A4P, ABCC13, ZNF594, SLC52A1, USP6, ASPH, PIK3R5, ZNF232, SCIMP, LOC100130950, NLRP1, ZFP3, DHRS7C, PLSCR3, CFAP52, TMEM256-PLSCR3, HASPIN, TMEM256, TNK1, NTN1,
TMEM220, SCO1, ADPRM, MAGOH2P, ITGAE, RAP1GAP2, EFNB3, SLC2A4, ACAP1, EIF5A, GPS2, NEURL4, YBX2, CLUH, PAFAH1B1, PIRT, TMEM238L, MYH3, MYH4, MYH1, MYH2, ALOX15P1, MIR4520-2, C17orf100, MIR4520-1,
OR1D4, SLC13A5, TRPV3, SPAG7, ENO3, INCA1, CAMTA2, RBM11, KIF1C, RCVRN, FBXO39, GLP2R, XAF1, TXNDC17, USP43, MED31, METTL16, SGSM2, MYH13, DNAH2, MNT, RABEP1, DHX33, HLA-H, CYB5D2,
MYH8, MIR324, ACADVL, ELP5, CTDNEP1, GABARAP, PHF23, DVL2, CLDN7, SNORD91A, SNORD91B, TSR1, SRR, EMC6, P2RX5-TAX1BP3, TAX1BP3, P2RX5, KIAA0753, SHPK, GLTPD2, PLD2, PSMB6, ARRB2, ANKFY1, MED11,
ATP2A3, C17orf107, CHRNE, GP1BA, SLC25A11, PFN1, RNF167, TRPV1, ALOX12P2, TEKT1, UBE2G1, PELP1, P2RX1, TP53, PIMREG, AIPL1, DLG4, PITPNM3, ZZEF1, ASGR1, ACTG1P4, CTNS, VMO1, ZMYND15, CXCL16,
MINK1, SMTNL2, STX8, CLEC10A, SLC16A11, POTED, NCBP3, TM4SF5, GAS7, CLVS1, IL7, ZC2HC1A, PKIA, CAMKK1, AMY2B, SHISA6, MYBBP1A, GGT6, ZNF18, LOC100506713, SLC16A13, BACC1, MIR497HG, BCL6B, RNASEK,
RNASEK-C17orf49, ALOX12, MIR497, MIR195, ASGR2, DNAH9, DPH1, OVCA2, MIR132, MIR212, HIC1, RTN4RL1, KCTD11, TMEM95, LOC284009, LRATD2, SPNS2, DMRTA2, SPNS3, GPX7, ALOX15, RNF11, C1orf185, MIR744, EPS15,
PTCH1, MAP2K4, CC2D1B, ORC1, PRPF38A, ALG6, DLEU2L, ITGB3BP, SHISAL2A, OSBPL9, ZYG11A, MIR3183, ZFYVE9, TTC39A, CDKN2C, SLC35D1, LOC100288748, TLCD2, MIR22HG, MIR22, COA7, ZYG11B, TIMM22, PIN1P1, NRDC,
SCARF1, PRPF8, RILP, MIR761, MYO1C, TRABD2B, ANKRD13C-DT, LRRC40, BHLHA9, DMRTB1, MIR4422, PGM1, SMG6, CYP4A11, INSL5, SLC25A3P1, DYNLT5, OLFM2, SHFL, RDH8, NEGR1-IT1, COL5A3, C3P1, FOXD3, RIPK2,
LRRC7, SNORD105B, SNORD105, PPAN, ANGPTL6, IL23R, TUT4, IL12RB2, EIF3G, P2RY11, LINC00466, PPAN-P2RY11, C1orf141, ECHDC2, SERBP1, PODN, MIR3156-3, SERPINF1, CYP4X1, MIER1, SERPINF2, WDR81, TXNDC12, KTI12, BTF3L4,
RAB3B, DNAI4, SLC43A2, MIR186, ZRANB2, ZRANB2-AS1, CRK, DEPDC1, RPE65, ICAM1, MRPL4, ICAM5, ICAM4, ANKRD13C, PLEKHF2, CTH, DNMT1, S1PR2, TRARG1, MIR4322, RAVER2, MIR3671, MIR101-1, SLC1A7, LOC100507634,
INTS8, PRKAA2, MIR3117, CYP4Z2P, PLPP3, CYP4B1, DNAJC6, ELAVL4, ATG4C, CYP4A22, CYP4Z1, FOXD2, FOXE3, FOXD2-AS1, CMPK1, ASB17, TTC4, TAL1, PDZK1IP1, LINC00853, STIL, SCP2, EFCAB7, ANGPTL3, TRPA1,
ESRP1, FAAHP1, SLC5A9, SKINT1L, AK4, YWHAE, CPT2, MAGOH, CZIB, MIR1262, IFI44, IFI44L, PTGFR, DIRAS3, SRSF11, NDUFAF6, MIR3150B, MIR3150A, TP53INP1, WLS, CCNE2, SLC44A5, C8B, MIR5095, TEX38,
EFCAB14-AS1, EFCAB14, DOC2B, ABR, LINC01298, PTGER3, FYB2, LEPROT, USP24, NDC1, ELAC2, OMA1, TACSTD2, MROH7, MROH7-TTC4, MSH4, LINC00670, MYOCD, SNORD45A, SNORD45C, RABGGTB, ACADM, SNORD45B, GADD45A, RNU5D-1,
RNU5E-1, SMYD4, USP1, DOCK7, L1TD1, KANK4, LOC100132891, DPY19L4, GNG12-AS1, PITPNA-AS1, PARS2, PITPNA, LOC100507564, BEND5, MRM3, TLCD3A, GEMIN4, DBIL5P, GNG12, MYSM1, ATPAF1, C8A, SGIP1, KNCN, MKNK1-AS1,
DMBX1, MKNK1, MOB3C, HS3ST3A1, HSD52, NXN, NSUN4, FAAH, LOC392232, ARHGAP44, INPP5K, CYP2J2, MIR4711, HOOK1, C1orf87, NFIA, MIR4794

Low copy number (168):
NUP107, CYP2F1, PHACTR3, ATXN7, ZNF623, VRK3, PSAP, ZNF443, UBE2D2, MYO19, USP20, ADORA3, SYF2, RSRP1, GOLGA6L6, GOLGA8CP, DCLK2, OPTN, PRPF18, TUBB8, LOC283070, NBEAP1, MCM10, ZBTB46, RPP38-DT,
RPP38, SUV39H2, OLAH, ACBD7, PPIAP30, DCLRE1C, MEIG1, MIR4480, NUDT5, SEC61A2, CDNF, DHTKD1, MIR1265, PHYH, UCMA, BEND7, SEPHS1, LINC01193, LOC646214, UPF2, PSG5, MINDY3, NMT2, LINC02249, HSPA14,
HERC2P3, CALML5, UCN3, CALML3, TUBAL3, NET1, GOLGA6L9, RPS17, CXADRP2, FAM171A1, SFTA1P, LINC00710, CELF2-AS2, ANKRD16, IL15RA, C1QL3, ST8SIA6-AS1, HACD1, ST8SIA6, CDC123, PROSER2-AS1, PRKCQ-AS1, PRKCQ, AKR1C8, ECHDC3,
FBH1, CHEK2P2, MIR3155A, MIR3155B, TRDMT1, TASOR2, GDI2, SLC39A12-AS1, AKR1C1, CHRFAM7A, RBM17, ITIH2, KIN, ATP5F1C, VIM, PROSER2, USP6NL, GLT1D1, AKR1C2, GRM8, LINC00705, MANCR, PITRM1-AS1, LOC399715, ITIH5,
TAF3, GATA3-AS1, GMDS, TTLL5, AKR1E2, SFMBT2, GATA3, AKR1C4, WHAMMP1, PITRM1, GMEB2, CCDC3, IL2RA, LINC00700, ITGA8, KLF6, PFKP, ZFP14, LINC00200, ADARB2-AS1, IDI1, IDI2-AS1, IDI2, GTPBP4, LARP4B,
NF1P2, FAM157A, AKR1C6P, DIP2C-AS1, MIR5699, ADAMTS9, LINC00707, OR5P2, AKR1C3, SLC39A12, FAM107B, ZMYND11, UBE2DNL, PTER, ACOT11, WDR37, TGIF2LX, STAM, CPXCR1, ZNF711, POF1B, CELF2, CACNB2, POU3F4, PRR5-ARHGAP8,
APOOL, ASB13, KLHL4, CYLC1, LINC00701, HDX, CUBN, OR4N3P, USP22, CHM, PABPC5, NAP1L3, PDE4DIP, RSU1, REREP3, TBC1D3B, FAM133A, LOC643486
